Decreased circulating selenium concentration
Homo sapiens, Human Phenotype Ontology gene annotations

An abnormally reduced concentration of selenium in the blood circulation.

Identifier: HP:0033192
Parent terms: is a Abnormal circulating selenium concentration

Genes with this phenotype in their diseases (1):
- TRU-TCA1-1 (tRNA-SeC (anticodon TCA) 1-1): thyroid hormone metabolism, abnormal, 3 (OMIM:620198, 1/1)
